hyperuricemia
Saccharomyces cerevisiae S288C, Alliance of Genome Resources disease annotations

An acquired metabolic disease that has material basis in an abnormally high level of uric acid in the blood.

Identifier: DOID:1920
Synonyms: blood urate raized; uricacidemia
Parent terms: is a acquired metabolic disease; is a Pathologic Processes
Child terms with annotated genes: autosomal dominant tubulointerstitial kidney disease (3)
Evidence codes: IEA electronic annotation

Associated genes (3):
- ADP1 (putative ATP-dependent permease ADP1): implicated via orthology, IEA based on Abcg2 (Mmu)
- VPS73 (putative sugar transporter): implicated via orthology, IEA based on Slc2a9 (Mmu)
- VVS1 (Vvs1p): implicated via orthology, IEA based on Slc2a9 (Mmu)

Further genes annotated to more specific terms (3):
SEC61, PEP4, SSH1
